Organism: Candida albicans SC5314
Source: Candida Genome Database phenotype annotations

Genes whose perturbation gives this phenotype (1):
- MCA1 (Ca(2+)-dependent cysteine protease): overexpression, homozygous diploid, classical genetics PMID:26711896

Phenotype: resistance to chemicals: normal (lysine)
Parent terms: is a resistance to chemicals: normal
